Organism: Drosophila melanogaster
Source: FlyBase gene groups

A-t rich interaction domain transcription regulators (ARID-TR) (5):
Bap170 htk Jarid2 Kdm5 osa

A-t rich interaction domain transcription factors (ARID-TF) (1):
- retn (retained)

Gene group: A-t rich interaction domain proteins (ARID)
Identifier: FBgg0000764
Child terms with annotated genes: A-t rich interaction domain transcription regulators (ARID-TR) (5); A-t rich interaction domain transcription factors (ARID-TF) (1)
